Organism: Macaca mulatta
Source: Gene Ontology annotations
Aspect: biological process
Evidence codes: IEA electronic annotation

Genes annotated directly (1):
- PLK3 (polo like kinase 3): involved in, IEA

GO term: positive regulation of chaperone-mediated autophagy
Any process that activates or increases the frequency, rate or extent of chaperone-mediated protein folding.
Identifier: GO:1904716
Synonyms: up regulation of chaperone-mediated autophagy; up-regulation of chaperone-mediated autophagy; upregulation of chaperone-mediated autophagy
Parent terms: is a positive regulation of autophagy; is a positive regulation of protein catabolic process; is a regulation of chaperone-mediated autophagy
Regulates: positively regulates chaperone-mediated autophagy
